Norovirus Hu/GII/10012/2009/VNM protein p48 (gene: POL)
Homo sapiens, Enrichr library Virus-Host PPI P-HIPSTer 2020

Set type: human proteins that interact, or are predicted to interact, with a virus or viral protein
Resource: http://phipster.org/

Genes (51):
EP300 EZR NPM1 TARS1 APP CD8A FN1 DTX3 ESR1 DOT1L TRIB3 SUMO2 FASLG ITGA4 ARRB2 PDE4D CDK2 PFAS HSP90AB1 STAT3 TP53 BRCA1 BAG3 LILRB1 ELAVL1
FBXO11 EGFR MEX3C DAAM1 VARS1 HSP90AA1 GRB2 ENAH GSK3B ARHGEF11 TUBB YLPM1 VCAM1 SNRPE ARHGEF4 HSPA5 SRPK2 CTNNB1 WASF1 FMNL1 DIAPH1 EVL SRC RNPS1 STAT1
MSN
